Compounds and their targets, DGIdb
Organism: Homo sapiens
Each line gives the genes, then the name.

ALOX15B (inhibitor; GuideToPharmacology) -> COMPOUND 21N [PMID: 17656086]
ALOX15B (inhibitor; GuideToPharmacology) -> MLS000536924
ALOX5 (DTC) -> 6-PENTYLSALICYLIC ACID
ALOX5 (TTD) -> TA-270
ALOX5 (TTD) -> BF-389
ALOX5 (TTD) -> RILOPIROX
ALOX5 (TTD) -> FPL-62064
ALOX5 (TTD) -> WY-50295-tromethamine
ALOX5 (TTD) -> MK-866
ALOX5 (TTD) -> DIETHYLCARBAMAZINE
ALOX5 (TTD) -> TIPELUKAST
ALOX5 (TTD) -> Flobufen
ALOX5 (TTD); COX8A (TTD) -> SKF-105809
ALOX5 (TTD); HRH1 (TTD) -> UCB-35440
ALOX5 (TTD); IL4 (TTD) -> TEPOXALIN
ALOX5 (TTD); PTAFR (TTD) -> CMI-392
ALOX5 (TTD); PTGS2 (TTD) -> DARBUFELONE
ALOX5 (TTD); TBXAS1 (TTD) -> E-6700
ALOX5 (TdgClinicalTrial); PTGS2 (TdgClinicalTrial) -> LICOFELONE
ALOX5 (activator; GuideToPharmacology) -> 5-LOX ACTIVATING PROTEIN
ALOX5 (inhibitor; ChEMBL, TTD) -> PF-4191834
ALOX5 (inhibitor; ChEMBL, TTD, TdgClinicalTrial) -> ATRELEUTON
ALOX5 (inhibitor; GuideToPharmacology) -> BW B70C
ALOX5 (inhibitor; GuideToPharmacology) -> CJ13610
ALOX5 (inhibitor; GuideToPharmacology) -> 5-LOX INHIBITOR 2M [PMID: 30199704]
ALOX5 (inhibitor; GuideToPharmacology) -> PF-04191834
ALOX5AP (TdgClinicalTrial) -> AM-103
ALOX5AP (TdgClinicalTrial) -> DG031
ALOX5AP (inhibitor; ChEMBL) -> VELIFLAPON
ALOX5AP (inhibitor; ChEMBL) -> FIBOFLAPON SODIUM
ALOX5AP (inhibitor; ChEMBL, TdgClinicalTrial) -> FIBOFLAPON
ALPG (DTC) -> TCMDC-123961
ALPG (DTC); ALPL (DTC) -> DNDI1417629
ALPL (DTC) -> GNF-PF-1609
ALPL (DTC) -> CID 646303
ALPL (DTC); KDM4E (DTC) -> (+)-CATECHIN HYDRATE
ALPL (TTD) -> ASFOTASE ALFA
AMD1 (TTD) -> TROMETHAMINE
AMD1 (TTD); NR3C1 (TTD) -> ORG 34517/34850
AMY2A (TTD); PNLIP (TTD); CALCR (TTD) -> Pancrecarb
